Organism: Lumbricus terrestris
Source: singleCellBase
Tissue: Brain

Markers, PMID 32461609 (4):
ACTB, NANOG, OCT4, SOX2

Cell type: Pluripotency cells, Brain
Subtypes: Pluripotent stem cells
Papers: Genome and single-cell RNA-sequencing of the earthworm Eisenia andrei identifies cellular mechanisms underlying regeneration
